Organism: Mus musculus
Source: miEAA, GO Annotations indirect mature

microRNAs (3):
- mmu-miR-136-5p
- mmu-miR-362-5p
- mmu-miR-501-5p

microRNA set: methyl-branched fatty acid metabolic process (GO:0097089)
